Organism: Danio rerio
Source: ZFIN single-gene phenotypes, by affected structure or process
Aspect: biological process

Genes whose perturbation gives this phenotype (47):
- apela (apelin receptor early endogenous ligand): (process quality) as3Tg + MO1-apela ZDB-PUB-190622-4; (decreased occurrence) as3Tg + MO1-apela ZDB-PUB-190622-4; (process quality) AB + CRISPR1-apela + CRISPR2-apela + CRISPR3-apela + CRISPR4-apela ZDB-PUB-190622-4; 4 more
- apln (apelin): (decreased occurrence) as3Tg + MO1-apln ZDB-PUB-190622-4; (process quality) as3Tg + MO1-apln ZDB-PUB-190622-4; (decreased occurrence) AB + MO1-apln ZDB-PUB-190622-4; 3 more
- aplnra (apelin receptor a): (process quality) AB + CRISPR2-aplnra + CRISPR3-aplnra + CRISPR4-aplnra + CRISPR5-aplnra ZDB-PUB-190622-4; (decreased occurrence) AB + MO1-aplnra ZDB-PUB-190622-4; (decreased occurrence) AB + CRISPR2-aplnra + CRISPR3-aplnra + CRISPR4-aplnra + CRISPR5-aplnra ZDB-PUB-190622-4; 1 more
- aplnrb (apelin receptor b): (process quality) AB + MO1-aplnrb ZDB-PUB-190622-4; (decreased occurrence) AB + MO1-aplnrb ZDB-PUB-190622-4
- bbs1 (Bardet-Biedl syndrome 1): (process quality) WT + MO2-bbs1 ZDB-PUB-131025-1
- camk2a (calcium/calmodulin dependent protein kinase II alpha): (disrupted) WT + MO2-camk2a ZDB-PUB-100719-59
- camk2b2 (calcium/calmodulin dependent protein kinase II beta 2): (disrupted) WT + MO2-camk2b2 ZDB-PUB-100719-59
- camk2g1 (calcium/calmodulin dependent protein kinase II gamma 1): (disrupted) WT + MO1-camk2g1 ZDB-PUB-100719-59
- cfap298 (cilia and flagella associated protein 298): (decreased process quality) cfap298<tm304/tm304> ZDB-PUB-160226-23; (decreased process quality) cfap298<tj271/tj271> ZDB-PUB-160226-23
- cftr (CF transmembrane conductance regulator): (decreased occurrence) AB + MO1-cftr + MO2-cftr ZDB-PUB-190209-4; (decreased process quality) cftr<pd1049/pd1049>; gz15Tg ZDB-PUB-130403-23; (disrupted) AB + MO1-cftr + MO2-cftr ZDB-PUB-200603-3
- cxcl12b (C-X-C motif chemokine ligand 12b): (decreased occurrence) cxcl12b<mu100/mu100> ZDB-PUB-190821-8; (process quality) cxcl12b<mu100/mu100> ZDB-PUB-190821-8
- cxcr4a (C-X-C motif chemokine receptor 4a): (process quality) cxcr4a<um20/um20> ZDB-PUB-190821-8; (decreased occurrence) cxcr4a<um20/um20> ZDB-PUB-190821-8; (decreased occurrence) TU + MO1-cxcr4a ZDB-PUB-190821-8; 1 more
- daw1 (dynein assembly factor with WD repeats 1): (disrupted) AB + MO1-daw1 ZDB-PUB-100625-18
- dcdc2b (doublecortin domain containing 2B): (disrupted) WT + MO1-dcdc2b ZDB-PUB-150106-3
- dld (deltaD): (process quality) dld<tr233/tr233>; s870Tg ZDB-PUB-140617-4
- dnaaf4 (dynein axonemal assembly factor 4): (disrupted) AB + MO1-dnaaf4 + MO2-dnaaf4 ZDB-PUB-130607-13
- dnah7 (dynein, axonemal, heavy chain 7): (process quality) WT + MO1-dnah7 ZDB-PUB-140617-4
- dnmt1 (DNA methyltransferase 1): (disrupted) dnmt1<s872/s872>; gz15Tg; m1018Tg + MO4-dnmt1 ZDB-PUB-170909-7
- dnmt3bb.1 (DNA methyltransferase 3 beta, tandem duplicate b.1): (disrupted) twu34Tg + MO1-dnmt3bb.1 ZDB-PUB-170909-7
- fgf4 (fibroblast growth factor 4): (disrupted) WT + MO3-fgf4 ZDB-PUB-090616-6; (disrupted) WT + MO2-fgf4 ZDB-PUB-090616-6
- fgfr2 (fibroblast growth factor receptor 2): (disrupted) WT + MO4-fgfr2 ZDB-PUB-110713-70; (disrupted) WT + MO3-fgfr2 ZDB-PUB-110713-70; (disrupted) WT + MO5-fgfr2 ZDB-PUB-110713-70; 1 more
- flna (filamin A, alpha (actin binding protein 280)): (disrupted) AB + CRISPR2-flna ZDB-PUB-200802-10
- glis2b (GLIS family zinc finger 2b): (process quality) WT + MO1-glis2b ZDB-PUB-131025-1
- gmnn (geminin DNA replication inhibitor): (disrupted) gz15Tg + MO2-gmnn ZDB-PUB-110519-30; (disrupted) AB + MO2-gmnn ZDB-PUB-110519-30
- gon4lb (gon-4 like b): (decreased process quality) gon4lb<wa74/wa74> (RW) ZDB-PUB-241106-8
- gpr22a (G protein-coupled receptor 22a): (process quality) WT + MO1-gpr22a + MO4-tp53 ZDB-PUB-141022-1
- jazf1b (JAZF zinc finger 1b): (disrupted) WT + MO1-jazf1b ZDB-PUB-100910-34
- kif7 (kinesin family member 7): (disrupted) AB + CRISPR3-kif7 ZDB-PUB-200802-10
- kmt2d (lysine methyltransferase 2D): (disrupted) AB + CRISPR13-kmt2d ZDB-PUB-200802-10
- lamb1a (laminin subunit beta 1a): (decreased process quality) lamb1a<s804/s804>; s854Tg ZDB-PUB-130709-51; (decreased process quality) s854Tg + MO2-lamb1a ZDB-PUB-130709-51; (decreased process quality) lamb1a<s804/s804> ZDB-PUB-130709-51
- myo1d (myosin 1D): (process quality) myo1d<nce16b/nce16b> ZDB-PUB-180518-3
- nphp4 (nephronophthisis 4): (process quality) WT + MO6-nphp4 ZDB-PUB-120503-24; (process quality) WT + MO4-nphp4 ZDB-PUB-120503-24; (process quality) WT + MO5-nphp4 ZDB-PUB-120503-24
- nudcd2 (NudC domain containing 2): (disrupted) TU + MO1-nudcd2 ZDB-PUB-210905-2
- pdx1 (pancreatic and duodenal homeobox 1): (process quality) WT + MO1-pdx1 ZDB-PUB-010807-13
- rab23 (RAB23, member RAS oncogene family): (process quality) WT + MO2-rab23 ZDB-PUB-140513-62; (process quality) WT + MO1-rab23 ZDB-PUB-140513-62
- rab35b (RAB35, member RAS oncogene family b): (disrupted) WT + MO1-rab35b ZDB-PUB-190822-7
- rargb (retinoic acid receptor, gamma b): (disrupted) WT + MO1-rargb ZDB-PUB-120928-22
- rfx2 (regulatory factor X, 2 (influences HLA class II expression)): (decreased process quality) WT + MO2-rfx2 ZDB-PUB-120112-1
- rock2b (rho-associated, coiled-coil containing protein kinase 2b): (disrupted) AB + MO2-rock2b ZDB-PUB-101201-10; (disrupted) AB + MO1-rock2b ZDB-PUB-101201-10
- septin6 (septin 6): (process quality) WT + MO1-septin6 ZDB-PUB-140402-8; (process quality) WT + MO2-septin6 ZDB-PUB-140402-8
- setdb2 (SET domain bifurcated histone lysine methyltransferase 2): (disrupted) WT + MO2-setdb2 ZDB-PUB-110128-11; (disrupted) WT + MO1-setdb2 ZDB-PUB-110128-11
- spaw (southpaw): (process quality) spaw<t30973/t30973> ZDB-PUB-131218-17
- tbx16 (T-box transcription factor 16): (decreased occurrence) AB + MO3-tbx16 ZDB-PUB-170629-1
- tbxta (T-box transcription factor Ta): (decreased occurrence) AB + MO2-tbxta ZDB-PUB-170629-1
- trib3 (tribbles pseudokinase 3): (disrupted) WT + MO1-trib3 ZDB-PUB-140123-11
- tspan4a (tetraspanin 4a): (decreased occurrence) tspan4a<tsu2cd/tsu2cd> ZDB-PUB-190803-9
- tspan6 (tetraspanin 6): (decreased occurrence) tspan6<tsu10ci/tsu10ci> ZDB-PUB-190803-9

Phenotype: determination of liver left/right asymmetry
Determination of the asymmetric location of the liver with respect to the left and right halves of the organism.
Identifier: GO:0071910
Parent terms: is a determination of left/right symmetry; part of liver development
